regulation of action potential
Gallus gallus, Gene Ontology annotations

Any process that modulates the frequency, rate or extent of action potential creation, propagation or termination. This typically occurs via modulation of the activity or expression of voltage-gated ion channels.

Identifier: GO:0098900
Parent terms: is a regulation of membrane potential; is a regulation of biological process
Regulates: regulates action potential
Child terms with annotated genes: regulation of skeletal muscle contraction via regulation of action potential (1); negative regulation of action potential (1); positive regulation of action potential (1); regulation of cardiac muscle cell action potential (18); regulation of membrane repolarization during action potential (2); regulation of neuronal action potential (6); regulation of action potential firing rate (2)
Aspect: biological process
Evidence codes: IEA electronic annotation

Genes annotated directly (2):
- CD36 (CD36 molecule): involved in, IEA
- KCNK16 (potassium two pore domain channel subfamily K member 16): involved in, IEA

Further genes annotated to more specific terms (29):
- A0A8V0YXB0
- AKAP9 (A-kinase anchoring protein 9)
- ANK2 (ankyrin 2)
- CACNA1C (calcium voltage-gated channel subunit alpha1 C)
- CALM1 (calmodulin 1)
- CASQ2 (calsequestrin 2)
- CAV1 (caveolin 1)
- CAV3 (caveolin 3)
- CTNNA3 (catenin alpha 3)
- DLG1 (discs large MAGUK scaffold protein 1)
- DSG2 (desmoglein 2)
- DSP (desmoplakin)
- FGF12 (fibroblast growth factor 12)
- FGF13 (fibroblast growth factor 13)
- FMR1 (Fragile X messenger ribonucleoprotein 1)
- GJA5 (gap junction protein alpha 5)
- HCN4 (hyperpolarization activated cyclic nucleotide gated potassium channel 4)
- JUP (junction plakoglobin)
- KCNJ2 (Potassium inwardly rectifying channel subfamily J member 2)
- KCNK3 (potassium two pore domain channel subfamily K member 3)
- KCNK9 (potassium two pore domain channel subfamily K member 9)
- NALCN (sodium leak channel, non-selective)
- NPS (neuropeptide S)
- NPY2R (neuropeptide Y receptor Y2)
- PKP2 (plakophilin 2)
- RYR2 (ryanodine receptor 2)
- SLC4A3 (solute carrier family 4 member 3)
- TMEM161B (transmembrane protein 161B)
- UNC80 (unc-80 homolog, NALCN activator)
